Organism: Homo sapiens
Source: ChEA3 tissue library, adipose
Content: genes co-expressed with the factor in samples of this tissue

Co-expressed genes (300):
BPIFC, KRT4, ALOXE3, KRT78, KRT6B, KRT17P2, ABCA12, HMGB3P13, KRT13, KRT15, CYP2A7, BARX2, KRT8P13, MYL3, KRT75, ELF5, VSIG8, LCE1E, MT3, ACTG1P10, MYH13, SERPINB12, NPM1P50, KRT74, MYH8,
KRT76, KRT17P1, LCE4A, ACTG1P12, LIPK, LCE1B, MYH4, LCE5A, KRT8P11, LCE2B, RP1-43O17.1, LCE2D, ATP2A1, KLK13, RP1-52J10.9, LCE1A, LORICRIN, AC007969.5, LCE1D, LCE1C, RP11-342M1.6, DSC1, CTD-2643K12.1, LCE1F, UNC79,
KRT8P40, RP11-12M9.3, KRT32, XKRX, RP11-120B7.1, HNRNPA1P51, KRT73, LMOD2, CNFN, SERPINB5, CSRP3, EFL1P1, TP63, PPIAP31, RP11-190A12.7, AC087499.5, APOBEC2, AC006026.9, KRT17P3, CRYBG2, MYH6, GJA6P, CH17-125A10.1, SFN, SULT1D1P,
ITGB1BP2, GRHL3, IMPDH1P4, RP11-397E7.2, PPP1R3A, TNNC2, KRT2, RP11-142L4.2, RP11-744H18.1, SDR9C7, AC010894.4, RP11-697E2.7, SOX1, MYH7, RP11-220H4.6, NECTIN4, GSTA5, KRT19, ALOX12B, RP11-37J13.1, RP11-555H23.1, RP11-352B15.5, RP11-96J19.1, KRT27, AC005077.7,
SOX21, DHRS7C, RP11-959F10.5, CAPNS2, CERS3, ACTA1, HSPD1P5, SLC12A5, KRT5, RP3-407E4.4, DNAJC8P1, RP11-716A19.3, SSX5, PSAT1P2, DSG1, MYH1, TNNI3, WBP11P1, AP000593.5, DNAH3, MYL7, RP11-561N12.1, CARTPT, CHCHD3P3, FARSBP1,
HMGB3P27, FBP2, RP11-747H12.4, ZEB2P1, KRT6C, WIF1, TNNI2, DPP3P1, RP11-361M4.1, FDPSP1, TUBBP5, VDAC1P3, RP11-12M9.4, OTOP3, RP6-99M1.1, C9orf152, RPS7P11, CHCHD3P1, TMPRSS13, SPAG6, CKM, RCC2P4, RP11-215G15.4, UBE2L4, KRT89P,
RP1-144F13.4, RP11-758G22.1, RP4-654C18.1, GAPDHP44, CACYBPP2, ARL4AP1, CKAP2P1, RP11-597A11.3, TARDBPP1, MYH2, RP11-467N20.7, SOX2, POF1B, PPIAP11, RP3-352A20.1, RP11-92K2.2, TAF1L, ACTN3, SERPINB11, GAPDHP41, CTD-2544L4.1, CASQ1, CTB-23I7.2, FABP3P2, RPL31P35,
KCNMB2, SOX14, NPM1P37, CICP16, DGKB, RP11-109P14.2, CYCSP1, RP11-267D19.2, FOXN3P1, MYB, AC007238.1, RPS4XP20, GAPDHP65, AP000619.6, GAS2L1P2, CTXN3, PRR13P4, DPP3P2, BUB1B-PAK6, TUBA4A, CR1L, HSPE1P6, NR2E1, RP11-411B10.5, TRIM29,
ALDOAP1, TNR, RP11-293D9.2, POLD2P1, RP13-313G19.2, SDHDP2, KLHDC8A, KRT18P4, PPP1R12BP1, GAPDHP63, CLCA1, RP11-12A20.7, NDUFB9P2, AMPD1, RP11-516A11.1, VDAC1P2, RPL23AP48, THUMPD3P1, UGT1A6, PRMT1P1, COX11P1, HNRNPA3P16, RBBP4P2, FRMPD3, FNDC9,
RPL15P1, RP11-274J2.1, HNRNPA3P1, IGFBP1, RAD17P1, NMD3P1, ALDOAP2, RP5-1053E7.3, GOT2P3, KRT8P46, RP1-101G11.2, ASB10, SERPINB10, NLRP11, CYCSP38, UBE2D3P2, RP11-12P19.2, CYLC2, RAB1C, RP11-672L10.5, CTAGE12P, RP1-261D10.1, SEPTIN7P6, DRC7, IGBP1P3,
ZFYVE9P2, EEF1A1P24, API5P1, RP11-524L6.2, DNAAF4, RPS4XP16, TIAM2, COPS5P1, BMI1P1, RP3-507I15.1, GAPDHP51, MTCO1P24, CTB-52I2.4, KRT18P33, DNAJB1P1, DNAJC19P9, GSDMA, GRHL2, SPATA2P1, RP11-364L4.1, OVOL1, TNRC18P2, RP11-30K9.7, WASF4P, KRT8P20,
DGKK, RP3-426I6.2, NYAP2, TGM3, LPO, TAC4, GABRG3, NKPD1, PES1P2, RP11-44N17.1, AP000620.1, COL17A1, GAPDHP37, RP11-35N6.6, CTD-2561J22.1, RPL17P37, NUTF2P7, COX6CP16, GMFBP1, AC105402.3, SLC8A2, EEF1A1P12, CFAP43, RBFOX1, RAD23BP2

Transcription factor: PAX9 (paired box 9)
